basal ganglia calcification
Xenopus tropicalis, Alliance of Genome Resources disease annotations

A basal ganglia disease characterized by the presence of abnormal calcium deposits of unknown cause in the brain; has symptom dementia, psychosis, mood swings and loss of acquired motor skills.

Identifier: DOID:0060230
Synonyms: Fahr disease
Parent terms: is a calcinosis; is a basal ganglia disease
Child terms with annotated genes: Aicardi-Goutieres syndrome (10)
Evidence codes: IEA electronic annotation

Associated genes (9):
- cmpk2 (cytidine monophosphate (UMP-CMP) kinase 2, mitochondrial): implicated via orthology, IEA based on CMPK2 (Hsa)
- jam2 (junctional adhesion molecule 2): implicated via orthology, IEA based on JAM2 (Hsa)
- myorg (myogenesis regulating glycosidase): implicated via orthology, IEA based on MYORG (Hsa), Myorg (Mmu)
- naa60 (N(alpha)-acetyltransferase 60, NatF catalytic subunit): implicated via orthology, IEA based on NAA60 (Hsa)
- pdgfb (platelet derived growth factor subunit B): implicated via orthology, IEA based on PDGFB (Hsa)
- pdgfrb (platelet-derived growth factor receptor, beta polypeptide): implicated via orthology, IEA based on PDGFRB (Hsa), Pdgfrb (Mmu)
- rrp12 (ribosomal RNA processing 12 homolog): implicated via orthology, IEA based on RRP12 (Hsa)
- slc20a2 (solute carrier family 20 (phosphate transporter), member 2): implicated via orthology, IEA based on SLC20A2 (Hsa), Slc20a2 (Mmu)
- xpr1 (xenotropic and polytropic retrovirus receptor 1): implicated via orthology, IEA based on XPR1 (Hsa)

Further genes annotated to more specific terms (10):
- adar (adenosine deaminase, RNA-specific)
- ifih1 (interferon induced, with helicase C domain 1)
- LOC101730829 (deoxynucleoside triphosphate triphosphohydrolase SAMHD1-like)
- LOC116407927 (deoxynucleoside triphosphate triphosphohydrolase SAMHD1-like)
- lsm11 (LSM11, U7 small nuclear RNA associated)
- rnaseh2a (ribonuclease H2 subunit A)
- rnaseh2b (ribonuclease H2 subunit B)
- rnaseh2c (ribonuclease H2 subunit C)
- samhd1 (SAM domain and HD domain 1)
- trex2 (three prime repair exonuclease 2)
